Organism: Homo sapiens
Source: HGNC gene groups

Members (27):
- NMTRS-TGA3-1 (nuclear-encoded mitochondrial tRNA-Ser (TGA) 3-1)
- NMTRQ-TTG6-1 (nuclear-encoded mitochondrial tRNA-Gln (TTG) 6-1)
- NMTRQ-TTG9-1 (nuclear-encoded mitochondrial tRNA-Gln (TTG) 9-1)
- NMTRQ-TTG15-1 (nuclear-encoded mitochondrial tRNA-Gln (TTG) 15-1)
- NMTRQ-TTG1-1 (nuclear-encoded mitochondrial tRNA-Gln (TTG) 1-1)
- NMTRL-TAA5-1 (nuclear-encoded mitochondrial tRNA-Leu (TAA) 5-1)
- NMTRL-TAA6-1 (nuclear-encoded mitochondrial tRNA-Leu (TAA) 6-1)
- NMTRS-TGA1-1 (nuclear-encoded mitochondrial tRNA-Ser (TGA) 1-1)
- NMTRQ-TTG2-1 (nuclear-encoded mitochondrial tRNA-Gln (TTG) 2-1)
- NMTRL-TAA4-1 (nuclear-encoded mitochondrial tRNA-Leu (TAA) 4-1)
- NMTRQ-TTG4-1 (nuclear-encoded mitochondrial tRNA-Gln (TTG) 4-1)
- NMTRQ-TTG14-1 (nuclear-encoded mitochondrial tRNA-Gln (TTG) 14-1)
- NMTRP-TGG1-1 (nuclear-encoded mitochondrial tRNA-Pro (TGG) 1-1)
- NMTRQ-TTG8-1 (nuclear-encoded mitochondrial tRNA-Gln (TTG) 8-1)
- NMTRQ-TTG5-1 (nuclear-encoded mitochondrial tRNA-Gln (TTG) 5-1)
- NMTRQ-TTG3-1 (nuclear-encoded mitochondrial tRNA-Gln (TTG) 3-1)
- NMTRQ-TTG11-1 (nuclear-encoded mitochondrial tRNA-Gln (TTG) 11-1)
- NMTRQ-TTG7-1 (nuclear-encoded mitochondrial tRNA-Gln (TTG) 7-1)
- NMTRQ-CTG1-1 (nuclear-encoded mitochondrial tRNA-Gln (CTG) 1-1)
- NMTRQ-TTG12-1 (nuclear-encoded mitochondrial tRNA-Gln (TTG) 12-1)
- NMTRS-TGA2-1 (nuclear-encoded mitochondrial tRNA-Ser (TGA) 2-1)
- NMTRQ-TTG13-1 (nuclear-encoded mitochondrial tRNA-Gln (TTG) 13-1)
- NMTRL-TAA2-1 (nuclear-encoded mitochondrial tRNA-Leu (TAA) 2-1)
- NMTRV-TAC1-1 (nuclear-encoded mitochondrial tRNA-Val (TAC) 1-1)
- NMTRQ-TTG10-1 (nuclear-encoded mitochondrial tRNA-Gln (TTG) 10-1)
- NMTRL-TAA3-1 (nuclear-encoded mitochondrial tRNA-Leu (TAA) 3-1)
- NMTRL-TAA1-1 (nuclear-encoded mitochondrial tRNA-Leu (TAA) 1-1)

Gene group: Nuclear-encoded mitochondrial transfer RNAs (NMTR)
Identifier: HGNC group 841
Parent terms: subgroup of Transfer RNAs (TR)
